Organism: Mus musculus
Source: MSigDB 2026.2.Mm, Mammalian Phenotype Ontology

Members (37):
- Adk (adenosine kinase)
- Macroh2a1 (macroH2A.1 histone)
- Cthrc1 (collagen triple helix repeat containing 1)
- Phyh (phytanoyl-CoA hydroxylase)
- Txnip (thioredoxin interacting protein)
- Hadha (hydroxyacyl-CoA dehydrogenase trifunctional multienzyme complex subunit alpha)
- Mat1a (methionine adenosyltransferase 1A)
- Abca1 (ATP-binding cassette, sub-family A member 1)
- Fstl3 (follistatin-like 3)
- Opa3 (optic atrophy 3)
- Adck2 (aarF domain containing kinase 2)
- Acadm (acyl-Coenzyme A dehydrogenase, medium chain)
- Sesn2 (sestrin 2)
- Bscl2 (BSCL2 lipid droplet biogenesis associated, seipin)
- Leap2 (liver-expressed antimicrobial peptide 2)
- Serpinc1 (serine (or cysteine) peptidase inhibitor, clade C (antithrombin), member 1)
- Gstz1 (glutathione transferase zeta 1 (maleylacetoacetate isomerase))
- Bco2 (beta-carotene oxygenase 2)
- Lepr (leptin receptor)
- Sirt3 (sirtuin 3)
- Pex13 (peroxisomal biogenesis factor 13)
- Slc2a4 (solute carrier family 2 (facilitated glucose transporter), member 4)
- Ldlr (low density lipoprotein receptor)
- Acad8 (acyl-Coenzyme A dehydrogenase family, member 8)
- Alms1 (ALMS1, centrosome and basal body associated)
- Nfe2l2 (nuclear factor, erythroid derived 2, like 2)
- Acadl (acyl-Coenzyme A dehydrogenase, long-chain)
- Ppargc1b (peroxisome proliferative activated receptor, gamma, coactivator 1 beta)
- Atp10a (ATPase, class V, type 10A)
- Ptger4 (prostaglandin E receptor 4 (subtype EP4))
- Lep (leptin)
- Hint2 (histidine triad nucleotide binding protein 2)
- Fgl1 (fibrinogen-like protein 1)
- Hsd17b13 (hydroxysteroid (17-beta) dehydrogenase 13)
- Pparg (peroxisome proliferator activated receptor gamma)
- Bco1 (beta-carotene oxygenase 1)
- Acadvl (acyl-Coenzyme A dehydrogenase, very long chain)

Gene set: MP_MACROVESICULAR_HEPATIC_STEATOSIS
a common form of hepatic steatosis characterized by the presence of large lipid droplets that displace the nucleus and organelles to the cell periphery in affected hepatocytes; may be caused by oversupply of lipids due to obesity, obstructive sleep apnea, insulin resistance, or alcoholism
Exact source: MP:0031115
